pericentriolar material
Dictyostelium discoideum, Gene Ontology annotations

A network of small fibers that surrounds the centrioles in cells; contains the microtubule nucleating activity of the centrosome.

Identifier: GO:0000242
Parent terms: is a cellular anatomical structure; part of centrosome
Aspect: cellular component
Evidence codes: IBA biological aspect of ancestor; IMP mutant phenotype

Genes annotated directly (2):
- DDB_G0285313 (hypothetical protein): is active in, IBA
- DDB_G0279649 (Arf GTPase activating protein): located in, IMP (existence overlaps mitotic cell cycle) PMID:23264736
